# Increased Anxiety-Related Response MP:0001363

Organism: Mus musculus
Source: Enrichr library MGI Mammalian Phenotype Level 4 2024
Set type: genes associated with a phenotype
Resource: http://www.informatics.jax.org/

Genes (218):
Crhr2, Nos3, Ncbp2, Trpc4ap, Scn1a, Rasd2, Apoe, Hsd17b4, Grin3b, Lgals1, Fmr1, Pdxp, Rai1, Slc12a5, Slitrk1, Npepps, Tmem74, Sipa1l1, Hnrnph2, Tardbp, Gria4, Trpm2, Ptma, Gria1, Mas1,
Ids, Mc2r, Arid1b, Gabra2, Gabrd, Smc3, Tafa2, Htr4, Plaur, Myo7a, Hrh3, Csf1r, Hnrnpd, Kcnj11, Comt, mt-Atp8, Dlk2, Mras, Trip13, Il6, Ntan1, Sgce, Ucn, Prkn, Nrxn2,
Tbr1, Cer1, Baiap3, Rnf10, Atf7, Vim, Slc17a7, Tph2, Gad2, Ppara, Mecp2, Rnf187, Ftsj1, St3gal4, B4galt5, Chmp2b, Arx, Kcnt1, Kcnc2, Lzts1, Npas4, Pdlim4, Lrrc4b, Susd4, Gpr26,
Gal3st1, Shank1, Dnajc30, Tmem43, Pepd, Gjb6, Ttbk1, Tnnc1, Ulk2, Fgfbp3, Rnf103, Dnajb2, Shank2, Csmd1, Krtap1-3, Arhgef9, Gabbr1, Npy, Dpp9, Nab2, Dcdc2a, Lnpep, Gtf2i, Snap25, Rnf180,
Chd8, Mapt, Wfs1, Ncoa7, Bbs4, Lepr, Kcnip3, Lpgat1, SLC2A14, Fcgr2b, Prg4, Efr3b, Prdm8, Igf2bp1, Disc1, Folh1, Slitrk5, Map6, Sv2c, Crhbp, Lep, Elfn2, Tmem35a, Ddc, Idua,
Vcp, Nexmif, Pitx3, Csmd3, Fkbp5, Nenf, Epm2aip1, Fev, Htr1a, Fshr, Sez6l, Gabbr2, Skap2, Tmod2, Cttnbp2, Clptm1, Penk, Atp1a1, Scn8a, Sppl3, Dao, Dlgap3, Crtc1, Nos1, Dixdc1,
Vamp7, Grm8, Sstr2, Tcf20, Trhr, Cbarp, Fabp7, Snx15, Fam135a, Esr2, Lypd1, Iqsec2, Tent5a, Gtf2ird1, Mov10, Slc18a2, Thra, Nrap, Ccdc141, Akap11, Tnf, Oprd1, Gabrg2, Ehmt1, Hdac4,
Gpr19, Cyp19a1, Grn, Ric8a, Nr1d2, Cadps2, Slc25a12, Fosb, Drg2, Dync1li1, Alk, Eef1d, Naglu, Adora2a, Dlg4, App, Kif13a, Rgs2, Mir592, Neurod2, Cckbr, Adarb2, Hdc, Adora1, Emc10,
Chrna4, Bdnf, Als2, INS, Efna5, Gbx1, Crem, Cpeb3, Nsf, Mdk, Shank3, Atp1a2, Cnr1, Nrros, Lrrn1, Zfp462, Hgsnat, Slc6a2
